Organism: Mus musculus
Source: Alliance of Genome Resources curated wild-type expression
Aspect: anatomical structure

Genes expressed here (14):
- Bcl6b (B cell CLL/lymphoma 6, member B): (TS23, RNA in situ)
- Cd34 (CD34 antigen): (TS27, immunohistochemistry) PMID:27542690; (TS27, immunohistochemistry) PMID:10446940
- Egfl7 (EGF-like domain 7): (TS27, RNA in situ) PMID:14592969
- Egr1 (early growth response 1): (TS23, RNA in situ)
- Emcn (endomucin): (TS23, immunohistochemistry) PMID:31808745
- Heyl (hairy/enhancer-of-split related with YRPW motif-like): (TS23, RNA in situ)
- Lyve1 (lymphatic vessel endothelial hyaluronan receptor 1): (TS28, immunohistochemistry) PMID:21181199
- Nrp1 (neuropilin 1): (TS28, immunohistochemistry) PMID:14516677
- Nrp2 (neuropilin 2): (TS28, immunohistochemistry) PMID:14516677
- Podxl (podocalyxin-like): (TS27, immunohistochemistry) PMID:27542690
- Sox18 (SRY (sex determining region Y)-box 18): (TS23, RNA in situ)
- Sox7 (SRY (sex determining region Y)-box 7): (TS23, RNA in situ)
- Spi1 (Spi-1 proto-oncogene): (TS23, RNA in situ)
- Tek (TEK receptor tyrosine kinase): (TS27, immunohistochemistry) PMID:10446940

Further genes annotated to more specific terms (30):
Ncoa3, Rgs5, Nfkb2, Mpp3, Ly6a, Plat, Aqp1, Mafb, Mgp, Adh1, Actc1, Esm1, Efnb2, S100a10, Epas1, Depp1, Plvap, Id3, Angpt1, Rassf9, Angpt2, Pecam1, Fblim1, Vim, Gsn,
Slc14a1, Agtr2, Tead1, Ldha, Csrp1

Structure: renal capillary
Identifier: EMAPA:31443
Parent terms: part of metanephros
Child terms with annotated genes: renal cortical capillary (19); renal medullary capillary (30); peritubular capillary (3)
